pacemaker cell, heart
Homo sapiens, Human Reference Atlas ASCT+B tables

Located in: sinoatrial node; cardiac muscle of left atrium
Organ: heart

Gene markers (2):
GJC1, HCN4
